# Pancreas_Nakamura07_43genes

Organism: Homo sapiens
Source: GeneSigDB
Tissue: Pancreas
Study organism: Human
Platform: affy_U133Plus2
Source paper: PMID 17699763, Table21

Table 2. Top 20 up-regulated genes in peripheral zone and central zone of human pancreatic cancer growing in the pancreas of nude mice

Genes (30):
AC012158.1 ACKR3 AMIGO2 ARNT2 CCL20 CGA CHI3L1 CHST2 COL3A1 DEFB106A EP300 ETS1 FN1 GJB2 GRHL1 HP IGFBP3 IGFL1 IL1R1 IL33 ITGB6 MAP1B MUC1 MUC4 MUC5B
POTEKP RARRES1 S100A8 TMPRSS4 VCAN
